Organism: Homo sapiens
Source: Harmonizome dataset COSMIC Cell Line Gene CNV Profiles
Set type: cell line
Association: gene-cell line associations by copy number variation of gene across cell lines
Measurement: copy number variation by microarray

Low copy number (3):
- VCX (variable charge X-linked)
- PNPLA4 (patatin like domain 4, phospholipase and triacylglycerol lipase)
- STS (steroid sulfatase)

Set: NCI-SNU-1
